Organism: Aspergillus nidulans FGSC A4
Source: Gene Ontology annotations
Aspect: molecular function
Evidence codes: IEA electronic annotation

Genes annotated directly (3):
- ANIA_08109 (uncharacterized protein): enables, IEA
- ANIA_08552 (L-arabinitol 4-dehydrogenase-like protein ladC): enables, IEA
- xdhA: enables, IEA

GO term: D-xylulose reductase activity
Catalysis of the reaction: NAD+ + xylitol = D-xylulose + H+ + NADH.
Identifier: GO:0046526
Synonyms: xylitol dehydrogenase activity
Parent terms: is a oxidoreductase activity, acting on the CH-OH group of donors, NAD or NADP as acceptor; is a hexitol dehydrogenase activity
